Organism: Macaca mulatta
Source: Gene Ontology annotations
Aspect: biological process
Evidence codes: IEA electronic annotation

Genes annotated directly (1):
- MT3 (metallothionein 3): involved in, IEA

Further genes annotated to more specific terms (2):
SLC11A1, SLC39A8

GO term: detoxification of cadmium ion
Any process that reduces or removes the toxicity of cadmium ion. These may include transport of cadmium away from sensitive areas and to compartments or complexes whose purpose is sequestration of cadmium ion.
Identifier: GO:0071585
Parent terms: is a detoxification of inorganic compound; part of stress response to cadmium ion
Child terms with annotated genes: cellular detoxification of cadmium ion (2)
